Organism: Homo sapiens
Source: Enrichr library ARCHS4 TFs Coexp
Set type: genes whose expression correlates most with the named gene across public RNA-seq samples
Resource: http://amp.pharm.mssm.edu/archs4

Genes (299):
SAG, GUCA1A, KCNB1, CCDC27, ESRRB, AC007347.1, RP11-462L8.2, GNGT1, TCAF2, ZNF136, PCBP3, TMEM208, VSX2, GRK1, CPLX4, CSPG4P12, RPS28P7, LILRA3, EEF1A1P17, RP11-586D19.1, PHB1P11, PDE6H, RP11-192C21.1, RGS9BP, AC005154.7,
CTA-253N17.1, RP3-476K8.4, RPL12P43, NUP42, HSD17B2, MTO1, TRMT9B, CABP5, IL12RB1, RPS12P28, RP11-550C4.4, MAK, RP11-455G16.1, ARR3, AIPL1, GABRR1, HAP1, FAM76A, RDH12, RP11-460G11.2, PODNL1, LRIT2, RP4-583P15.14, ETNK1, CWF19L2,
GPR155, RP11-262D11.2, RPL36P2, BTF3P11, NXNL1, SNRPD1, TMC7, CTD-2302E22.1, CARM1LP, SLC4A5, SUMO2P20, ZNF93, RP1L1, NRL, WDR59, SYT14, SLC24A1, NUDT16L2P, ANO2, KIF6, RP11-175B9.3, CTD-2651B20.4, RP11-568K15.1, CCDC122, ZNF385A,
CTD-2521M24.4, GSTO2, RPL36AP26, MCF2L2, F2RL3, RPSAP2, FBXL22, HTRA4, RPS20P14, PDC, ZNF544, RP11-925D8.1, RP11-382D8.5, RP11-749H20.3, ZNF891, USH2A, CABP4, RP11-349G13.1, FOXL2NB, RP3-406A7.3, RP11-307A17.2, DRD4, RP11-520H14.1, RP11-570P14.1, CFAP92,
ACOT11, CNGA1, LRTM1, STK33, KLF8, DOCK8-AS1, RPL12P33, SGIP1, RP4-777O23.3, HTN1, RPL12P37, RS1, PDE6A, UNC119, RP4-675G8.3, GUCY2D, AL078584.1, KCNV2, RP11-941H19.1, TMEM236, RP1, ZNF169, GUCA1B, RP11-123M21.2, RP11-473P24.2,
RPL29P23, MPP4, C2orf92, RIMS2, CPLX3, RP11-514O12.4, KIR3DX1, ASB18, CATSPERB, TAFA3, GUCA1C, RP5-1189B24.1, HLA-L, KCTD17, NR2E3, FRMPD1, PRPH2, ZDHHC15, ZNF765, CFAP97D1, GLB1L, ZNF14, RP3-337H4.6, IMPG2, PCDHB1,
AEBP2, SUSD3, GSG1, RP11-760D2.13, RP11-477G18.1, RP11-355K23B.1, RP4-781L3.1, ZNF557, AP006285.2, RP11-147K6.1, YWHAQP5, KB-1980E6.2, RPL7AP2, LRRC74B, RPL12P6, FBLN7, PIGB, AKR1B15, RPS2P2, CCDC121, AC097713.5, ICA1L, CATSPER2, ANKRD20A19P, ROM1,
GRM6, AP006285.1, RPL13AP20, RPS10P27, FAAP24, CEACAM22P, PDE11A, GYG2P1, ANKRD62, AL365202.1, RP11-399D15.1, TULP1, PDE6G, CACNA1F, LINC02898, RPL3P9, LGSN, ZNF620, RPL36AP13, ZNF490, AC144530.1, TMEM68, C2orf81, RP11-310N16.1, RPL36AP48,
AC006539.2, NPAP1, CNGB1, AP000343.1, ABCA4, RTBDN, PLA2G4C, PGAM1P6, RP5-1000K24.2, RPL10P15, CGAS, LDHAL6CP, HSPB1P1, ANAPC1P1, C1orf216, CD200R1, CTC-281F24.3, SAMD7, HCN1, MYO3B, RP11-270C12.3, RP11-107F6.4, KANSL1L, ANKRD33, COA6,
RP11-193E15.4, RP11-386I23.1, HDIP1, ABCG4, TRAV21, PDE6B, IMPG1, ZNF37BP, RHO, PDZD7, PCARE, PDE6C, CTB-50L17.14, CATSPER2P1, PRSS27, MOGAT3, RPL23AP17, VSX1, SLC22A25, SLC25A53, EFCAB3, TAF1B, FAM47E, C10orf67, GNAT1,
PPP5D1P, RP11-4M23.4, DYNAP, TPT1P4, RP11-472I20.5, RPL5P35, RD3, RBP3, CCDC120, SPACA9, RPS2P6, RP1-217P22.2, RPS10P5, ZNF567, TPT1P12, CTC-484M2.1, FLT3LG, RPS18P13, RP11-453N18.1, OLA1P3, ZNF382, POU5F2, AC005300.5, CRX, PXMP4,
NXNL2, KLRG1, ZNF333, AC104076.2, AC008565.1, RPL12P32, SLC1A7, RDH8, H3P36, MDM4, RP11-15G8.1, KLHL27, KCNJ14, RP11-1072C15.1, DELEC1, CDHR1, SENP8, EEF1B2P8, RPS4XP23, RPL17P33, GNB3, DHFR2, OR7D2, CASP16P

Gene list: RAX2 human tf ARCHS4 coexpression
